DNA catabolic process (GO:0006308)
Caenorhabditis elegans, WormEnrichr library GO Biological Process GeneRIF Predicted zscore

Set type: genes predicted for the term from their co-expression with genes already linked to it

Genes (200):
bmk-1, sas-1, set-2, sumv-1, ekl-6, Y77E11A.7, rif-1.1, F25G6.9, lin-35, aspm-1, lex-1, W09D6.1, spd-5, scc-1, mip-2, top-2, spt-5, swsn-7, trcs-2, btf-1, vps-18, pcaf-1, C50B6.3, pold-1, cyk-4,
tbcd-1, hrpk-2, rrf-3, adr-1, mcm-10, mcd-1, dna-2, bltp-2, ints-2, apc-17, teg-4, T24B8.7, snpc-4, cmtr-1, lin-5, sep-1, capg-1, glp-1, ints-4, tim-1, rpb-2, msh-6, rig-4, gex-3, unc-40,
ints-7, mre-11, plk-1, ZK688.5, spr-5, gon-4, dhc-1, rcor-1, smgl-2, brf-1, taf-1, isw-1, fcd-2, tbck-1, B0511.12, emb-5, mes-4, F26G1.1, cdc-5L, ints-1, npp-10, dcap-2, orc-1, lin-36, rad-50,
ppm-1.D, M03C11.3, clk-2, duo-1, nmy-2, cku-70, rtel-1, npp-8, rmh-1, apc-1, nefr-1, T16G12.6, rict-1, rod-1, tmem-131, trr-1, hcp-6, met-2, tra-2, npp-15, atl-1, spd-2, C32D5.10, cpsf-1, hira-1,
spdl-1, D1044.6, npp-6, atm-1, nop-1, let-711, phf-10, icp-1, gei-6, aap-1, duo-3, mtr-4, thoc-2, hsr-9, xpo-1, him-1, math-33, hcp-2, dcr-1, set-5, Y57A10A.4, sftb-1, usp-48, C50F2.2, R11D1.1,
scc-3, zen-4, mcm-7, pig-1, lin-49, Y48G1C.8, ama-1, ani-1, mel-28, ccep-97, mcm-3, spt-16, smc-6, attf-3, daf-15, smrd-1, F54B3.1, snrp-200, polq-1, rsa-2, apr-1, lin-13, ulp-2, hcp-1, ccar-1,
mat-1, sur-2, ctf-4, dpy-28, zyg-9, pole-1, npp-14, depd-5, let-418, ythc-2, rha-1, cip-2A, srgp-1, npp-3, klp-19, sin-3, citk-2, npp-21, orc-4, smc-3, mut-7, gcn-2, let-363, hcp-4, athp-2,
scc-2, knl-2, smc-4, pqn-59, athp-1, Y35H6.3, mask-1, efl-1, mtk-1, ubr-5, dnsn-1, dog-1, nfi-1, unc-71, R119.1, prp-8, evl-14, mcm-2, cfim-2, pqe-1, gsox-1, C28A5.1, rgr-1, drsh-1, Y53F4B.9
